GO term: sorting endosome
Species: Canis lupus familiaris
Database: Gene Ontology annotations
Description: A multivesicular body surrounded by and connected with multiple tubular compartments with associated vesicles.
Identifier: GO:0097443
Parent terms: is a endosome
Aspect: cellular component
Evidence codes: IDA direct assay; IEA electronic annotation

Genes annotated directly (4):
- ARHGAP1 (Rho GTPase activating protein 1): colocalizes with, IEA
- CLTCL1 (clathrin heavy chain like 1): located in, IEA
- PTPN1 (protein tyrosine phosphatase non-receptor type 1): located in, IEA
- RAB5A (RAB5A, member RAS oncogene family): located in, IDA PMID:16380373
